Organism: Homo sapiens
Source: Enrichr library Rare Diseases GeneRIF ARCHS4 Predictions
Set type: genes associated with a disease
Resource: https://www.ncbi.nlm.nih.gov/gene/about-generif

Genes (200):
ABCB5, ABCD1, AHCY, AKT1, ALDOA, ANKRD52, AP3D1, ARFGAP1, ARHGEF11, ATAD3A, ATN1, ATP1A1, ATXN2L, BACE2, BAG6, BIRC5, BIRC7, BSG, BTBD2, C10orf90, CABIN1, CABLES1, CAD, CARM1, CCAR2,
CCT3, CDC20, CDK2, CENPB, CHAF1A, CHD4, CHERP, CHTF18, CIC, CIT, CLCN7, CLPTM1, CLUH, CPSF1, CSPG4, CTNNB1, CTTN, DCAF15, DCT, DDB1, DDX54, DHX37, DUS1L, E2F1, EEF2,
EIF3B, EIF3C, EIF4G1, ERF, ESPL1, EXOC3, FAM167B, FARP2, FBXL19, FMN1, FOXM1, FRG2DP, GANAB, GATAD2A, GCN1, GIPC1, GIT1, GPAT4, GPI, GPR143, GPS1, GSTP1, GTF3C1, H2AX, HCFC1,
HDGF, HIRA, HMG20B, HNRNPL, HNRNPUL1, HTT, IGSF8, ILF3, INCENP, INTS1, IPO4, IQGAP3, ITPKB, KDM5C, KHSRP, KIFC1, LGALS3BP, LMNB2, LONP1, LRRC59, LZTS1, MAZ, MED15, MELTF, MFSD12,
MITF, MLANA, MMP17, MYBBP1A, MYBL2, MYO5A, NACC1, NAV2, NCAPD2, NCLN, NELFB, NOC2L, NOP9, NPLOC4, NQO1, NSD2, OCA2, PES1, PHACTR1, PHRF1, PLK1, PLOD3, PLXNA1, PMEL, POLD1,
POLR2A, POLRMT, POM121, PPP5C, PPP6R1, PRKCSH, PRPF19, PRPF8, PRRC2A, PSMD3, PTBP1, PTPA, PTPN23, PTTG1IP, RAB38, RAI1, RANGAP1, RAVER1, REXO1, RNF40, ROPN1B, RUSF1, SBF1, SCAF1, SCRIB,
SELENON, SEPTIN9, SETD1A, SF3A2, SLC16A6, SLC1A4, SLC24A5, SLC27A4, SLC39A7, SLC45A2, SLC4A2, SLC6A8, SMG5, SMPD4, SNRNP200, SORT1, SOX10, SPAG5, SREBF2, SRRT, SSRP1, ST3GAL4, ST6GALNAC2, STIP1, STRN4,
SYMPK, TAOK2, TBC1D16, TBC1D7, TBCD, TEKTIP1, TFAP2A, THOP1, TPX2, TRAF7, TRIM28, TRPM1, TTYH3, TYR, TYRP1, U2AF2, UBQLN4, UCN2, UPF1, USP19, VARS1, VAT1, WDR81, XAB2, ZC3H7B

Gene set: Heterochromia iridis
